Disease: non-syndromic X-linked intellectual disability 101
Species: Xenopus tropicalis
Database: Alliance of Genome Resources disease annotations
Description: A non-syndromic X-linked intellectual disability characterized by global developmental delay that has material basis in hemizygous mutation in the MID2 gene on chromosome Xq22.3.
Identifier: DOID:0112048
Synonyms: INTELLECTUAL DISABILITY, X-LINKED 101; MID2-RELATED CONDITION; MRX101; XLID101; X-linked intellectual developmental disorder 101; X-linked mental retardation 101
Parent terms: is a non-syndromic X-linked intellectual disability; is a X-linked recessive disease
Evidence codes: IEA electronic annotation

Associated genes (1):
- mid2 (midline 2): implicated via orthology, IEA based on MID2 (Hsa)
